PMC2729995__F1
Homo sapiens, Harmonizome dataset PFOCR Pathway Figure Associations 2023

Apoptosis and the main anti-apoptotic molecules: Binding of death receptors (Fas, TNF-R, TRAIL-R) to their ligands (Fas-L, TNF, TRAIL) initiates the extrinsic apoptotic pathway (Pathway Figure Optical Character Recognition, )

Study: PMC2729995
Link: https://pfocr.wikipathways.org/figures/PMC2729995__F1.html
Set type: pathway

Genes (7):
FAS DIABLO TNF FADD BID BCL2 TRADD
